GO term: vesicle
Organism: Arabidopsis thaliana
Source: Gene Ontology annotations
Aspect: cellular component
Further genes annotated only to more specific terms: 834
Evidence codes: EXP inferred from experiment; IBA biological aspect of ancestor; IDA direct assay; IEA electronic annotation; IGI genetic interaction; ISS sequence or structural similarity
Any small, fluid-filled, spherical organelle enclosed by membrane.
Identifier: GO:0031982
Parent terms: is a membrane-bounded organelle
Child terms with annotated genes: vesicle membrane (281); intracellular vesicle (838); extracellular vesicle (13)

Genes annotated directly (31):
- BIN2 (Protein kinase superfamily protein): located in, IDA PMID:36648110
- PGL4 (6-phosphogluconolactonase 4): located in, IDA PMID:29877633
- AT2G25625 (histone deacetylase-like protein): located in, EXP PMID:25538186; IEA
- EC1.1 (egg cell-secreted-like protein (DUF1278)): is active in, IBA | located in, IDA PMID:23180860; IEA
- AT1G18740 (ROH1, putative (DUF793)): located in, IDA PMID:35249253; IEA
- EXO70H1 (exocyst subunit exo70 family protein H1): located in, IDA PMID:21199889
- AT1G48090 (calcium-dependent lipid-binding family protein): located in, IDA PMID:39617642
- VAMP721 (vesicle-associated membrane protein 721): located in, IDA PMID:37659090
- ALA3 (aminophospholipid ATPase 3): located in, IDA PMID:32817253
- YKT61 (SNARE-like superfamily protein): is active in, IBA | located in, IDA PMID:32918784
- AT3G03680 (C2 calcium/lipid-binding plant phosphoribosyltransferase family protein): located in, IDA PMID:29259105; IEA
- GRP2 (glycine rich protein 2): located in, IDA PMID:29877633
- AT3G05270 (filament-like protein (DUF869)): located in, EXP PMID:25541219; IEA
- AT3G18930 (RING/U-box superfamily protein): located in, IDA PMID:29877633
- AT1G21810 (filament-like protein (DUF869)): located in, EXP PMID:25541219; IEA
- MOP10 (Pollen Ole e 1 allergen and extensin family protein): located in, IDA PMID:25147272
- EC1.5 (Egg cell-secreted-like protein (DUF1278)): is active in, IBA | located in, IDA PMID:23180860; IEA
- AT3G61300 (C2 calcium/lipid-binding plant phosphoribosyltransferase family protein): located in, IDA PMID:29259105; IEA
- COBL10 (COBRA-like protein 10 precursor): is active in, IBA | located in, IDA PMID:23384085; IEA
- AT3G57880 (Calcium-dependent lipid-binding (CaLB domain) plant phosphoribosyltransferase family protein): located in, ISS; IEA
- EC1.2 (Egg cell-secreted-like protein (DUF1278)): is active in, IBA | located in, IDA PMID:23180860; IEA
- EXO70A1 (exocyst subunit exo70 family protein A1): located in, IDA PMID:32699172
- VAMP714 (vesicle-associated membrane protein 714): located in, IDA PMID:33454983; IEA
- EC1.4 (Egg cell-secreted-like protein (DUF1278)): is active in, IBA | located in, IDA PMID:23180860; IEA
- COBL11 (COBRA-like protein 11 precursor): is active in, IBA | located in, IDA PMID:23384085
- EC1.3 (Egg cell-secreted protein (DUF1278)): is active in, IBA | located in, IDA PMID:23180860; IEA
- ESL1 (ERD (early response to dehydration) six-like 1): located in, EXP PMID:19901034; IEA
- TFL1 (PEBP (phosphatidylethanolamine-binding protein) family protein): located in, IDA PMID:18003908
- AT1G51570 (Calcium-dependent lipid-binding (CaLB domain) plant phosphoribosyltransferase family protein): located in, IGI with AT3G57880 PMID:29742441; IEA
- AT4G11610 (C2 calcium/lipid-binding plant phosphoribosyltransferase family protein): located in, IDA PMID:29259105; IEA
- EXO70B1 (exocyst subunit exo70 family protein B1): located in, IDA PMID:35249253; IEA

Genes annotated directly: is active in, IBA (55):
- AT4G12770 (Chaperone DnaJ-domain superfamily protein)
- AT1G21660 (Chaperone DnaJ-domain superfamily protein)
- ATYKT62 (Synaptobrevin family protein)
- AT5G36661 (ECA1 gametogenesis related family protein)
- AT5G60945 (ECA1 gametogenesis related family protein)
- AT4G12780 (Chaperone DnaJ-domain superfamily protein)
- AT5G44495 (ECA1 gametogenesis related family protein)
- AT1G30280 (Chaperone DnaJ-domain superfamily protein)
- AT5G15000 (ECA1 gametogenesis family protein)
- AT5G51105 (ECA1 gametogenesis family protein (DUF1278))
- AT3G45248 (ECA1 gametogenesis related family protein)
- AT5G53740 (uncharacterized protein)
- AT5G42895 (ECA1 gametogenesis related family protein)
- AT5G17340 (Putative membrane lipoprotein)
- AT2G22155 (ECA1 gametogenesis family protein)
- AT3G48675 (egg cell-secreted-like protein (DUF1278))
- AT4G35165 (egg cell-secreted-like protein (DUF1278))
- AT5G36480 (ECA1 gametogenesis related family protein)
- AT5G36550 (ECA1 gametogenesis related family protein)
- AT5G36658 (ECA1 gametogenesis related family protein)
- AT3G42565 (ECA1 gametogenesis related family protein)
- AT5G52965 (egg cell-secreted-like protein (DUF1278))
- AT5G53905 (prolamin-like protein)
- CRP4 (ECA1 gametogenesis related family protein)
- JAC1 (J-domain protein required for chloroplast accumulation response 1)
- AUL1 (auxin-like 1 protein)
- AT5G36662 (ECA1 gametogenesis related family protein)
- AT5G36500 (ECA1 gametogenesis related family protein)
- AT5G36320 (ECA1 gametogenesis related family protein)
- AT2G22145 (ECA1 gametogenesis related family protein)
- AT5G36370 (ECA1 gametogenesis related family protein)
- AT2G14378 (egg cell-secreted-like protein (DUF1278))
- AT5G36340 (ECA1 gametogenesis related family protein)
- AT5G36738 (ECA1 gametogenesis related family protein)
- AT3G45275 (ECA1 gametogenesis related family protein)
- AT5G53742 (egg cell-secreted-like protein (DUF1278))
- AT2G27315 (egg cell-secreted-like protein (DUF1278))
- AT3G03272 (prolamin-like protein (DUF1278))
- AT4G36520 (Chaperone DnaJ-domain superfamily protein)
- AT3G45285 (ECA1 gametogenesis related family protein)
- AT5G36657 (ECA1 gametogenesis related family protein)
- AT5G36739 (ECA1 gametogenesis related family protein)
- AT3G45245 (ECA1 gametogenesis related family protein)
- AT5G36540 (ECA1 gametogenesis related family protein)
- AT5G36659 (ECA1 gametogenesis related family protein)
- AT5G48210 (prolamin-like protein (DUF1278))
- AT5G14995 (ECA1 gametogenesis related family protein)
- AT2G24205 (ECA1 gametogenesis related family protein)
- AT5G36490 (ECA1 gametogenesis related family protein)
- AT5G36520 (ECA1 gametogenesis related family protein)
- AT3G45252 (ECA1 gametogenesis related family protein)
- AT5G60964 (ECA1 gametogenesis related family protein)
- AT5G36330 (ECA1 gametogenesis related family protein)
- AT5G54062 (egg cell-secreted-like protein)
- AT5G36310 (ECA1 gametogenesis related family protein)
